Organism: Escherichia coli K-12
Source: Gene Ontology annotations
Aspect: biological process
Evidence codes: IBA biological aspect of ancestor; IEA electronic annotation; IGI genetic interaction; IMP mutant phenotype

Genes annotated directly (9):
- mioC (flavoprotein MioC): acts upstream of or within, IMP PMID:26074904
- dicB: acts upstream of or within, IMP PMID:3041373
- fic (putative adenosine monophosphate--protein transferase Fic): acts upstream of or within, IMP PMID:2546924 | involved in, IBA
- zapC: acts upstream of or within, IMP PMID:21216995
- slmA (nucleoid occlusion factor SlmA): involved in, IEA
- ppk (polyphosphate kinase): acts upstream of or within, IMP PMID:39727417
- relA (GDP/GTP pyrophosphokinase): acts upstream of or within, IMP PMID:39727417
- minC (Z-ring positioning protein MinC): involved in, IEA
- cedA: acts upstream of or within, IGI with dnaA PMID:9427399

Further genes annotated to more specific terms (9):
ymfM, pbpC, cbtA, sulA, ftsE, kilR, ftsX, mreB, queE

GO term: regulation of cell division
Any process that modulates the frequency, rate or extent of the physical partitioning and separation of a cell into daughter cells.
Identifier: GO:0051302
Parent terms: is a regulation of cellular process
Regulates: regulates cell division
Child terms with annotated genes: regulation of cytokinesis (5); positive regulation of cell division (3); negative regulation of cell division (8)
